# umbilical hernia

Organism: Mus musculus (genes given as human orthologs)
Source: Harmonizome dataset MPO Gene-Phenotype Associations
Set type: phenotype
Association: gene-phenotype associations from phenotyping studies of knockout mice
Measurement: association by various assays depending on phenotype

A intestinal disease characterized by the protrusion by part of the intestine though an opening in the abdominal muscles. (Human Disease Ontology, DOID_0060321)

Genes (10):
LRP2, TP63, GPC3, IFT27, SLC32A1, COL27A1, BMP5, NBEA, GAD1, NPRL3

Link: http://www.informatics.jax.org/searches/Phat.cgi?id=MP:0010146
